Organism: Rattus norvegicus
Source: miEAA, miRBase Pubmed precursor

microRNAs (1):
rno-mir-135a

microRNA set: 16471176
